Diabetic Gastroparesis
Homo sapiens, Rat Genome Database disease ontology annotations

Chronic delayed gastric emptying associated with DIABETES MELLITUS and characterized by a triad of postprandial symptoms: nausea, vomiting, and abdominal distension.

Identifier: DOID:9001955
Parent terms: is a gastroparesis
Evidence codes: ISO sequence orthology

Genes annotated directly (1):
- NOS3 (nitric oxide synthase 3): ISO PMID:29071981
